Organism: Homo sapiens
Source: Enrichr library Rummagene transcription factors
Set type: gene sets mined from supplementary tables of open-access papers
Resource: https://rummagene.com/

Genes (194):
ABCC3, ACACB, ACSF2, ADCY7, ADORA2B, AHCY, ANKH, ANKRD44, AOAH, APBB1IP, APPL2, ARAP2, ARHGAP15, ARHGAP25, ARHGAP32, ARHGAP6, ARHGEF3, ATP10D, ATXN10, B4GALT4, BCL11B, BLTP3B, C1QB, CARD11, CARHSP1,
CCDC50, CCDC88C, CCR4, CCR7, CD151, CD3E, CD40LG, CD74, CD82, CD9, CDK14, CELF2, CEP85L, CHPT1, CHRNA9, CLIP1, CMTM3, CSF1R, CSF3R, CTSC, CTSH, CUX1, CX3CR1, CYFIP1, CYP27A1,
CYP4V2, DAPK1, DCSTAMP, DGKZ, DMD, DNASE2B, DOCK10, DOCK2, DUSP10, ECE1, EFR3B, ENDOD1, ESYT2, ETS1, EVL, F13A1, FAM241A, FGL2, FN1, FYN, G0S2, GART, GAS7, GNAI2, GP9,
GPR132, GPR146, GPR171, GPR183, GPR34, GPR55, GRAMD1B, GRAMD1C, GRAP2, GREM1, GRK3, HTR7, HTRA1, IL1R2, IL20RA, IL7R, IQGAP2, ITGA4, ITK, ITPR3, KTN1, L3MBTL3, LBH, LDHB, LHFPL2,
LIMD1, LIPG, LITAF, LRP1, LY86, MALT1, MAPK8IP3, MBOAT1, MMD, MRAS, MTA1, NAF1, NDST4, NETO2, NFATC1, NFKBIZ, NLRC3, NOD1, NRK, OPHN1, OSGIN2, P2RX7, PAK1, PDIA5, PEPD,
PIK3CB, PIK3IP1, PLBD1, PLCG1, PLCL2, PLEKHO1, PLS3, PLXNC1, PRKCA, PRKCQ, PRR5, PTPN7, PTX3, PYGB, RARS1, RASSF2, RASSF5, RCBTB1, RFTN2, RGS1, RGS9, RIN3, ROCK2, RP2, RUFY3,
SELE, SEMA4D, SGSH, SH2D1A, SH3GL3, SKAP1, SLC16A1, SLC25A25, SLC43A2, SLC44A2, SLC45A3, SLC4A7, SLC6A4, SLC9A5, SLCO3A1, SORL1, SPINT1, SPTBN1, ST7, STK24, SUCNR1, TACC1, TBC1D5, TFEC, TFPI,
TLR7, TMEM154, TNFSF13B, TNFSF8, TPPP3, TRAM2, TRAT1, TSPAN18, TXK, UBASH3B, UPP1, URB1, VPS37D, WASF3, WDFY2, ZAP70, ZBTB1, ZC3H12A, ZFHX3

Gene set: PMC8144624-41598 2021 90212 MOESM2 ESM.xlsx-3 Hrs Ps LPS-Duck Gene Name IRF6
Study: PMC8144624
